microRNA set: RAB13
Species: Homo sapiens
Database: miEAA, NPInter mature

microRNAs (22):
hsa-miR-1236-3p hsa-miR-1291 hsa-miR-18a-3p hsa-miR-1915-3p hsa-miR-199a-3p hsa-miR-199b-3p hsa-miR-223-3p hsa-miR-3183 hsa-miR-34a-3p hsa-miR-4276 hsa-miR-4280 hsa-miR-4293 hsa-miR-4302 hsa-miR-4303 hsa-miR-4307 hsa-miR-502-3p hsa-miR-544b hsa-miR-551b-3p hsa-miR-642a-5p hsa-miR-665 hsa-miR-874-3p hsa-miR-93-3p
